GO term: ACU codon-amino acid adaptor activity
Species: Candida albicans SC5314
Database: Gene Ontology annotations
Description: A triplet codon-amino acid adaptor activity that recognizes an ACU codon.
Identifier: GO:0033437
Synonyms: ACT codon-amino acid adaptor activity
Parent terms: is a triplet codon-amino acid adaptor activity
Aspect: molecular function
Evidence codes: ISM sequence model

Genes annotated directly (4):
- tT(AGU)1 (tRNA-Thr): enables, ISM PMID:9023104
- tT(AGU)3 (tRNA-Thr): enables, ISM PMID:9023104
- tT(AGU)4 (tRNA-Thr): enables, ISM PMID:9023104
- tT(AGU)6 (tRNA-Thr): enables, ISM PMID:9023104
